Organism: Homo sapiens
Source: miEAA, miRPathDB GO Biological process mature

microRNAs (12):
hsa-miR-668-3p, hsa-miR-199a-5p, hsa-miR-331-3p, hsa-miR-200c-3p, hsa-miR-1180-3p, hsa-miR-200b-3p, hsa-miR-126-3p, hsa-miR-429, hsa-miR-155-5p, hsa-miR-139-5p, hsa-miR-324-5p, hsa-miR-451a

microRNA set: T cell receptor signaling pathway
